Set: organonitrogen compound biosynthetic process
Species: Homo sapiens
Database: Harmonizome dataset GO Biological Process Annotations 2015
Description: The chemical reactions and pathways resulting in the formation of organonitrogen compound. (Gene Ontology, GO_1901566)
Link: http://amigo.geneontology.org/amigo/term/GO:1901566
Set type: biological process

Genes (571):
A3GALT2, A4GALT, AANAT, ABCB6, ABCC5, ACACA, ACACB, ACER1, ACER2, ACER3, ACHE, ACOT7, ADA, ADA2, ADCY1, ADCY10, ADCY2, ADCY3, ADCY4, ADCY5, ADCY6, ADCY7, ADCY8, ADCY9, ADI1,
ADK, ADM, ADORA2A, ADSL, ADSS1, ADSS2, AFMID, AGK, AGMAT, AGRN, AGTR2, AGXT, AGXT2, AHCY, AK1, AK2, AK3, AK5, AK9, ALAD, ALAS1, ALAS2, ALDH18A1, ALDH4A1, ALDH7A1,
ALDOA, ALOX12B, ALOXE3, AMD1, AMPD1, AMPD2, AMPD3, ANGPT1, ANK1, APIP, APOA1, APOA2, APRT, AQP1, ARG1, ARG2, ASL, ASMT, ASNS, ASNSD1, ASPDH, ASS1, ATIC, ATP5F1A, ATP5F1B,
ATP5F1C, ATP5F1D, ATP5F1E, ATP5IF1, ATP5MC1, ATP5MC2, ATP5MC3, ATP5ME, ATP5MF, ATP5MG, ATP5MGL, ATP5PB, ATP5PD, ATP5PF, ATP5PO, ATP6V0A1, ATP6V0A2, ATP6V0A4, ATP7A, AZIN1, AZIN2, B3GALT6, B3GAT3, B3GNT1, B3GNT2,
B3GNT3, B3GNT4, B3GNT7, B3GNT8, B4GALNT1, B4GALT1, B4GALT2, B4GALT3, B4GALT4, B4GALT5, B4GALT6, B4GALT7, BCAN, BCAT1, BCAT2, BDH2, BGN, BHMT, BHMT2, CAD, CALCRL, CARNS1, CDA, CDO1, CDS1,
CEBPA, CEPT1, CERS1, CERS2, CERS3, CERS4, CERS5, CERS6, CERT1, CHAT, CHCHD10, CHDH, CHKA, CHKB, CHPF, CHPF2, CHPT1, CHST1, CHST11, CHST12, CHST13, CHST14, CHST15, CHST2, CHST3,
CHST5, CHST6, CHST7, CHST9, CHSY1, CHSY3, CLN8, CMPK1, CMPK2, CNDP2, COASY, COX10, COX15, CPOX, CPS1, CSAD, CSGALNACT1, CSGALNACT2, CSNK1G2, CSPG4, CSPG5, CTH, CTPS1, CTPS2, CYTL1,
DAO, DBH, DCAKD, DCK, DCN, DCTD, DDC, DEGS1, DEGS2, DGUOK, DHFR, DHFR2, DHODH, DMAC2L, DMD, DPYD, DSE, DSEL, DTYMK, DUT, EIF2B1, EIF2B2, EIF2B4, ELOVL1, ENOPH1,
EXT1, EXT2, EXTL1, EXTL2, EXTL3, FABP5, FECH, FLAD1, FMOD, FPGS, FURIN, FXN, GAD1, GAL3ST1, GALNT5, GAMT, GART, GATA3, GATM, GBA1, GCH1, GCLC, GCLM, GGCT, GGT1,
GGT5, GGT6, GGT7, GLCE, GLS, GLS2, GLUD1, GLUD2, GLUL, GMPR, GMPR2, GMPS, GOT1, GOT2, GPAT4, GPC1, GPC2, GPC3, GPC4, GPC5, GPC6, GPHN, GPR37, GPT, GPT2,
GSS, GSTA1, GSTA2, GSTA3, GSTA4, GSTM1, GSTM2, GSTM3, GSTM4, GSTM5, GSTO1, GSTO2, GSTP1, GSTT1, GSTZ1, GUCA2B, GUCY1A1, GUCY1A2, GUCY1B1, GUCY2C, GUCY2D, GUCY2F, GUK1, HAAO, HACD2,
HAGH, HAS1, HAS2, HAS3, HDC, HMBS, HPGDS, HPRT1, HS2ST1, HS3ST1, HS3ST2, HS3ST3A1, HS3ST3B1, HS3ST5, HS6ST1, HS6ST2, HSPG2, HTR2B, HTR2C, HTT, HYAL1, IBA57, IDO1, IGF1, IL1B,
IMPDH1, IMPDH2, INSM1, IREB2, KDSR, KERA, KMO, KYAT1, KYNU, LARGE1, LCAT, LDHC, LGSN, LPCAT2, LPIN1, LPIN2, LPIN3, LUM, MAPDA, MAT1A, MAT2A, MAT2B, ME1, MGST1, MGST2,
MGST3, MMAA, MMAB, MMACHC, MMP7, MOCOS, MOCS1, MOCS2, MOCS3, MRI1, MRPS26, MT-ATP6, MT-ATP8, MTAP, MTHFD1, MTHFD1L, MTHFD2, MTHFD2L, MTHFR, MTR, MTRR, NADK, NADK2, NADSYN1, NAGS,
NAMPT, NAPRT, NCAN, NDST1, NDST2, NDST3, NDST4, NFE2L1, NFS1, NIF3L1, NIPSNAP2, NME1, NME3, NME4, NME5, NME6, NME7, NME8, NME9, NMNAT1, NMNAT2, NMNAT3, NMRK1, NMRK2, NOXRED1,
NPPA, NPPB, NPPC, NPR1, NPR2, NR4A2, NT5E, OAT, OAZ1, OAZ2, OAZ3, ODC1, OGN, OMD, OPLAH, OTC, P2RX1, P2RX7, PADI1, PADI2, PADI3, PADI4, PADI6, PAH, PAICS,
PANK1, PANK2, PANK3, PANK4, PAOX, PAPSS1, PAPSS2, PCBD1, PCBD2, PCSK1, PCSK5, PCYT1A, PCYT1B, PDGFRB, PDXK, PEMT, PFAS, PHGDH, PHOSPHO1, PKLR, PLA2G4A, PLA2G5, PLOD1, PLPP1, PLPP2,
PLPP3, PLSCR1, PNKD, PNMT, PNP, PNPO, PPAT, PPCDC, PPCS, PPM1L, PPOX, PRELP, PRG3, PRKAG2, PRKD1, PRPS1, PRPS2, PRTFDC1, PSAT1, PSPH, PTDSS1, PTDSS2, PTS, PXYLP1, PYCR1,
PYCR2, PYCR3, QDPR, QPRT, QTRT1, QTRT2, RAMP2, RFK, RP2, RSAD1, SAMD8, SAT1, SDC1, SDC2, SDC3, SDC4, SEPHS2, SGMS1, SGMS2, SGPL1, SGPP1, SGPP2, SHMT1, SHMT2, SLC11A2,
SLC1A3, SLC25A13, SLC25A15, SLC25A2, SLC25A38, SLC25A39, SLC26A1, SLC26A2, SLC27A1, SLC35B2, SLC35B3, SLC35D1, SLC35D2, SLC44A1, SLC44A2, SLC44A3, SLC44A4, SLC44A5, SLC6A3, SMOX, SMPD1, SMPD2, SMPD4, SMS, SNCA,
SPHK1, SPHK2, SPR, SPTA1, SPTB, SPTLC1, SPTLC2, SPTLC3, SPTSSA, SPTSSB, SRM, SRR, ST3GAL1, ST3GAL2, ST3GAL3, ST3GAL4, ST3GAL5, ST3GAL6, ST6GALNAC5, ST6GALNAC6, ST8SIA1, ST8SIA2, ST8SIA3, ST8SIA4, ST8SIA5,
ST8SIA6, STOML2, SUCLA2, SULT1A2, SURF1, TAAR1, TBPL1, TCIRG1, TGFB1, TGFB2, TH, THNSL1, THNSL2, TK1, TK2, TLCD3B, TMEM14C, TPH1, TPH2, TPK1, TSPO, TYMP, TYMS, TYW5, UCK1,
UCK2, UCKL1, UCN2, UGCG, UGDH, UGT8, UMPS, UPB1, UPP1, UPP2, UPRT, URAD, UROD, UROS, UST, VAPA, VAPB, VCAN, VPS9D1, XYLT1, XYLT2
